Organism: Drosophila melanogaster
Source: Alliance of Genome Resources disease annotations
Evidence codes: IEA electronic annotation

Associated genes (7):
- VGlut (Vesicular glutamate transporter): implicated, CEA (P{lacW}Indy<302>|VGlut1<1>) PMID:34714823
- Nmdar2 (NMDA receptor 2): implicated, CEA (P{lacW}Indy<302>|Nmdar2<attP>) PMID:34714823
- rogdi (rogdi): implicated via orthology, IEA based on ROGDI (Hsa), Rogdi (Mmu)
- Nmdar1 (NMDA receptor 1): implicated, CEA (P{EP}Nmdar1<EP331>|P{lacW}Indy<302>) PMID:34714823
- Idh3g (Isocitrate dehydrogenase (NAD(+)) 3 non-catalytic subunit gamma): implicated, CEA (P{lacW}Indy<302>|P{EP}Idh3g<G9423>) PMID:34714823
- Indy (I'm not dead yet): implicated, CEA (P{lacW}Indy<302>|GluClα<glc1>) PMID:34714823; CEA (P{UAS-Indy.T245M.B.V5}unspecified) PMID:34714823; CEA (P{lacW}Indy<302>|Nmdar2<attP>) PMID:34714823; 6 more
- GluClalpha (Glutamate-gated chloride channel subunit alpha): implicated, CEA (P{lacW}Indy<302>|GluClα<glc1>) PMID:34714823

Disease: Kohlschutter-Tonz syndrome
A syndrome characterized by severe global developmental delay, early-onset intractable seizures, spasticity, and amelogenesis imperfecta that has material basis in homozygous or compound heterozygous mutation in ROGDI on chromosome 16p13.3.
Identifier: DOID:0111668
Synonyms: amelocerebrohypohidrotic syndrome; epilepsy and yellow teeth; epilepsy-dementia-amelogenesis imperfecta; epilepsy-dementia-amelogenesis imperfecta syndrome; epilepsy, dementia, and amelogenesis imperfecta; Kohlschutter's syndrome
Parent terms: is a autosomal recessive disease; is a dementia; is a epilepsy; is a amelogenesis imperfecta; is a syndrome
